decreased 3' end uridylation of non-polyadenylated RNA
Schizosaccharomyces pombe, PomBase single-locus phenotype annotations

A cellular process phenotype observed in the vegetative growth phase of the life cycle in which the addition of one or more uridylyl residues to the 3' ends of non-polyadenylated RNA molecules occurs to a lower extent than normal.

Identifier: FYPO:0008337
Parent terms: is a decreased RNA modification

Genes whose perturbation gives this phenotype (1):
- cid16 (poly(A) polymerase Cid16): cid16delta (deletion, Other) PMID:39333464
